Compound: PD233612
Species: Homo sapiens
Database: Probes & Drugs

Targets (13):
- GLA (galactosidase alpha): biochemical pActivity 4.45
- M1AAP: biochemical pActivity 4.32
- KDM4E (lysine demethylase 4E): biochemical pActivity 4.55
- HPGD (15-hydroxyprostaglandin dehydrogenase): biochemical pActivity 4.65
- PTPN11 (protein tyrosine phosphatase non-receptor type 11): biochemical pActivity 5.6
- ALDH1A1 (aldehyde dehydrogenase 1 family member A1): biochemical pActivity 4.5
- CASP7 (caspase 7): biochemical pActivity 5.4
- HSD17B10 (hydroxysteroid 17-beta dehydrogenase 10): biochemical pActivity 5.5
- CASP1 (caspase 1): biochemical pActivity 5.4
- MAPK1 (mitogen-activated protein kinase 1): biochemical pActivity 5.6
- GAA (alpha glucosidase): biochemical pActivity 4.4
- ALOX15 (arachidonate 15-lipoxygenase): biochemical pActivity 5.9
- LEF: biochemical pActivity 5.0
